Organism: Homo sapiens
Source: ChEA3, Enrichr query co-occurrence library
Content: the 300 genes that most often appear with the factor in gene lists submitted for enrichment analysis

Co-occurring genes (299):
NCOA3, EGR1, BHLHE40, HOOK2, FOS, PXDN, COLEC11, DDIT4, CDKN1A, DUSP6, PNISR, MYC, CXXC1, LRIG1, JUN, LUC7L3, OGT, AURKB, DLEC1, RGS2, CCND1, HIF1A, NKTR, TRAF3, VEGFA,
CXCR4, WSB1, DDR2, EPRS1, INSIG1, PTGS2, MBNL1, TXNIP, GADD45A, CTDSP2, STAT1, CHD6, CHD9, MTF2, POLR1G, CD44, PDPK1, NR3C1, TINAGL1, SGK1, IER3, ETS1, CREB1, MEF2C, TIPARP,
CCN2, TIA1, JMJD1C, SLC38A2, BAZ2B, PKN1, VCAN, DUSP12, ZMYM2, SRSF11, MACF1, PLPPR3, ARID5B, FN1, DST, PTPRC, CEBPD, ZFP36, IGFBP3, THBS1, FANCA, TSC22D3, MCM2, CELSR1, MAT2A,
BCLAF1, RBM39, SYNE2, DPYSL2, HOOK3, EIF4A2, AHNAK, SERPINB8, ANKRD10, RASA1, ABCA1, KLF6, HNRNPU, HECA, HOOK1, TRIB1, PMAIP1, SLC7A11, NRIP1, NFAT5, CCND2, ETV1, MRTFA, KDM3A, DHX15,
PHIP, SMAD3, COL1A1, PNN, SREK1, SMC4, TPM1, APP, GADD45B, TES, FHL2, VIM, NFKBIA, CXCL10, TTC14, APOE, KTN1, ZNF292, TGFBR2, CBLB, PTP4A3, TNC, GNAS, CCN1, SMG1,
HNRNPA2B1, FYN, HMGCR, PTK2, SOAT2, PRNP, CHEK2, HNRNPH1, LPP, TCERG1, POLR1B, MEST, HMOX1, ERBIN, CDK6, OGA, EDN1, DDX5, ZFP36L1, ANXA1, SERPINE1, ATF3, FAT1, TRIB3, FZD9,
FGFR1, SOCS2, RBM25, ID2, SATB1, TCF7L2, CEMIP2, MLF2, PRKCSH, PIK3R1, TOP2A, HMGCS1, ITM2C, CCL2, DUSP4, ANKRD12, CLK4, MAP4K4, MBD1, ICAM1, RBM5, ARRDC3, BCL2, GNPDA1, LCOR,
BCL6, CALD1, ITPR1, BTAF1, ITGA6, S100A4, ATM, EIF5, ZMIZ1, JUNB, LPAR1, CDKN1B, SOX4, APBB2, NLRP6, IVNS1ABP, EGR2, DNPEP, COL4A1, FOSL1, MKI67, IRS2, BTG2, EFNA2, PGF,
TJP1, ZFC3H1, TGFBI, SF3B1, ARL4C, NR4A2, RAI14, BRWD1, MDM4, TIMP1, GHR, CSNK1A1, PIGU, ALCAM, CCNE2, ATRX, RBM6, HSPA8, BTG1, HHAT, ADD3, NPPC, KLF10, GATD3, ATP1B1,
CCNA2, SPARC, ADAMTS1, SESN1, SLC2A1, PTBP2, ID3, ELOVL6, HTRA1, PTPRK, CYP1B1, ADM, MYCBP2, FNBP4, REV3L, TFRC, ARID4B, CHD1, KDM5B, PTPN12, CADM1, SENP6, PPP1R12A, TNFAIP3, SLC4A7,
ENC1, MTHFD2, IQGAP1, SNX13, NFE2L2, ATP11B, CLIC4, DUSP5, LOXL2, FUBP1, SSBP2, NIPBL, XRN1, FOXO3, BBX, RUNX1, PPARG, IL6ST, EPHA3, PRRC2C, VAV3, KLF4, ATP2B1, MBNL2, MYO10,
XPO1, CSRP1, KMT2C, CCNG2, CHAC1, NDRG1, ZBTB20, NR4A1, CTNND1, PRP4K, MELTF, TAOK1, GRN, CCNT2, CENPE, FRYL, TIMP3, SGK3, SEMA3C, TXNRD1, SLC1A4, WNK1, NAV2, CHD2

Transcription factor: DMTF1 (cyclin D binding myb like transcription factor 1)
